# glycolipid

Organism: Homo sapiens
Source: Harmonizome dataset GeneRIF Biological Term Annotations
Set type: biological term
Association: gene-biological term associations from literature-supported statements describing functions of genes
Measurement: association by literature curation

Genes (12):
- ABCB1 (ATP binding cassette subfamily B member 1)
- CD1A (CD1a molecule)
- CD1D (CD1d molecule)
- CD1E (CD1e molecule)
- CD24 (CD24 molecule)
- CD80 (CD80 molecule)
- CLEC4D (C-type lectin domain family 4 member D)
- CLEC4E (C-type lectin domain family 4 member E)
- DPP4 (dipeptidyl peptidase 4)
- GLTP (glycolipid transfer protein)
- GRN (granulin precursor)
- TLR4 (toll like receptor 4)
